Transcription factor: HOXC5 (homeobox C5)
Species: Homo sapiens
Database: ChEA3 tissue library, fibroblast
Content: genes co-expressed with the factor in samples of this tissue

Co-expressed genes (300):
HOXC6, EN1, HOXC8, HOXC4, HOXD4, KCNK2, NRN1, XG, ISLR, IRX1, HTRA1, RP11-834C11.12, AC009336.19, RCN3, METRNL, HOXB8, IRX5, ADAMTSL1, CTSZ, ADCY7, NFIX, TMEM250, COL6A1, TMEM119, BMPER,
FOXD1, GREM2, HOXD8, EMP1, RP11-146F11.4, COL6A2, TAFA5, CERCAM, PRR30, RP11-210K20.6, TENM2, RFLNA, HOXD3, HSPB7, SLIT3, LOX, FN1, GDNF, TBX1, MXRA7, ERGIC1, CTDNEP1, ESYT2, MAP4K4, MYO1D,
FAM180A, SETD7, EMILIN2, CD109, WIPF1, ATP8B2, TGFB1, PCDHGC5, PLPP3, SGCD, ERF, GNA11, SLC49A3, FUCA1P1, MMP2, RXRA, LCN1, VIM, CIZ1, LRP3, DLST, RAB35, TBC1D5, VEGFB, CYB5R3,
AC073621.2, CYTH3, CD68, WIZ, FYN, CTDSP1, B4GALT2, NUCB1, PPDPF, ITGB5, RIN3, LOXL1, CTC-326K19.6, PRRX1, EHBP1L1, MAN1A1, IRAK1, FAM20B, SORCS2, APLP2, HAS2, CCDC80, ANPEP, LAMP1, TMEM240,
MGAT4B, SP9, SERTAD2, IRX2, VASN, USF2, FGFRL1, PAM, RNH1, MLLT1, LRRC15, AHNAK2, PACS1, TRAM2, TESK1, SCML2P2, BACE1, RAB11FIP5, DIRAS1, JDP2, SMCO2, NDST1, TIMP2, GRINA, LRRC32,
DVL1, TXNDC5, CSF1, VN1R20P, PRRX2, SKI, MAP3K3, ATF5, LMF2, ITGBL1, ZNF358, AC005008.3, FBLN2, PLEKHM2, SELENON, TSKS, NDNF, SLC66A2, PCDHGC3, HCRTR2, MAST2, VSTM4, CD99L2, TGFBR3, BTBD2,
LYNX1, ST6GALNAC6, SIRPA, IRX3, ABCA2, NELFB, NTN1, STS, CIC, SAMD1, LTBP2, ITPR3, TBC1D9B, FKBP9, RIPOR1, PRKACA, SNX9, ST3GAL4, AP2A2, RAB11FIP3, NAGLU, SMTN, UBXN6, RFNG, ITGA11,
SLC2A4RG, ITGB2, COMP, ADAM15, TNRC18, ZDHHC8, ADAM12, PCDHGA12, LZTR1, GNAS, TWIST2, C11orf87, ARHGAP35, KLF16, SDF4, HHIPL1, COL3A1, PPP1R9B, PLBD2, PIK3R2, MAP7D1, ARHGDIA, MRC2, RP11-16F15.4, MXRA8,
DPYS, RAD23B, TTC29, STAT6, CNTN3, PIEZO1, IL36R, HSD3B7, TSC22D4, LRFN4, MYO1E, TRAF7, ITGA5, C11orf68, UBTF, WDR81, CDC42EP1, SH3BP5L, CES1, SRC, PIGZ, CYBRD1, PEA15, MAP3K6, LAMB2,
SMPD1, SH3PXD2B, HMOX1, SCAF1, CD81, ATP10A, TOM1, TRIP6, MBD2, EML3, CSMD2, CHPF, MAZ, COPZ2, HTR5A, PIP5K1C, BAIAP2L2, FBXW5, RP11-9M16.3, CRAT, SLC38A10, RARA, STX5, GNB2, RAB3IL1,
MMP14, GBE1, RIC8A, BLTP2, RP11-350J20.9, UBL3, ANXA10, TAS2R39, GPNMB, RAB5C, MICALL1, GPR68, SORBS3, AK5, RTN4RL1, RTL5, NSMF, TNFSF12, TMEM43, FAM120A, ZNF777, FOXL2, PXDC1, CDK16, AP2A1,
TBC1D10B, PRIMA1, ZBTB47, CHST2, RPS6KA4, LPXN, GTPBP6, GPR153, MAPKAP1, FZR1, GNB1, ZNF503, TFE3, PPP1R18, TTC7A, NID1, CLSTN1, SLC27A4, CSNK1G2, FBRS, SYNC, DOK1, WDTC1, PPP1R14B, ZNF598
